Gene list: H.sapiens: The human species
Species: Homo sapiens
Database: Enrichr library HomoloGene
Set type: genes grouped by the oldest clade in which they have homologs
Resource: http://www.ncbi.nlm.nih.gov/homologene

Genes (171):
ARL17A, ARL17B, CGB1, CGB2, CLEC18A, CLEC18C, CT47A1, CT47A10, CT47A11, CT47A12, CT47A2, CT47A3, CT47A4, CT47A5, CT47A6, CT47A7, CT47A8, CT47A9, CTAG1A, CTAG1B, DEFA1, DEFA1B, DEFA3, DEFB106A, DEFB106B,
DEFB107A, DEFB107B, ELOA3BP, ELOA3DP, ELOA3P, FAM231D, GAGE1, GAGE12C, GAGE12D, GAGE12E, GAGE12G, GAGE12H, GAGE12I, GAGE12J, GAGE2A, GAGE2C, GAGE2E, GOLGA8A, GOLGA8B, HNRNPCL1, HNRNPCL2, HSFX1, HSFX2, KIR2DL1, KIR2DL3,
KLRC4-KLRK1, KLRK1, LIMS3, LIMS4, LOC100132004, LOC100132154, LOC100132202, LOC100288966, LOC100507462, LOC100533997, LOC100996337, LOC100996365, LOC100996401, LOC100996414, LOC100996643, LOC100996721, LOC101060183, LOC101060233, LOC101060321, LOC101060341, LOC101060351, LOC101060376, LOC101060389, LOC101926982, LOC101928195,
LOC101928587, LOC101929583, LOC101929798, LOC101929803, LOC101929805, LOC101929819, LOC101930171, LOC102723511, LOC102723777, LOC102723859, LOC102723957, LOC102724123, LOC102724159, LOC102724235, LOC102724405, LOC102724580, LOC102724633, LOC102724777, LOC102724844, LOC102724862, LOC102724971, LOC642131, LOC645202, LOC728728, MAGEA5P,
NPIPB15, NPIPB6, NPIPB8, NPIPB9, OPN1MW, OPN1MW2, OR2T3, OR2T34, PLGLB1, PLGLB2, POTEB, POTEB2, POTED, POTEG, POTEH, POTEM, PRAMEF1, PRAMEF13, PRAMEF2, PRR23D1, PRR23D2, PWP2, RAB6C, RAB6D, RHOXF2,
RHOXF2B, RUMY3, RUMY4, SPANXA1, SPANXA2, SPANXB1, SPANXC, SPANXD, SPDYE2, SPDYE2B, SPDYE6, TBC1D3, TBC1D3B, TBC1D3C, TBC1D3F, TBC1D3H, TCP10L2, TCP10L3, USP17L10, USP17L11, USP17L12, USP17L13, USP17L15, USP17L17, USP17L18,
USP17L19, USP17L20, USP17L21, USP17L22, USP17L24, USP17L25, USP17L26, USP17L27, USP17L28, USP17L29, USP17L30, USP17L5, VCX, VCX3A, XAGE1B, XKRY, XKRYP7, ZNF417, ZNF587, ZNG1C, ZNG1F
